coronary vasculature development (GO:0060976)
Mus musculus, miEAA, GO Annotations indirect mature

microRNAs (79):
- mmu-let-7b-5p
- mmu-miR-106b-5p
- mmu-miR-1187
- mmu-miR-1198-5p
- mmu-miR-1199-5p
- mmu-miR-124-3p
- mmu-miR-125b-5p
- mmu-miR-136-5p
- mmu-miR-141-3p
- mmu-miR-148a-3p
- mmu-miR-148b-3p
- mmu-miR-152-3p
- mmu-miR-15a-5p
- mmu-miR-17-5p
- mmu-miR-181a-5p
- mmu-miR-181b-5p
- mmu-miR-181c-5p
- mmu-miR-181d-5p
- mmu-miR-19b-3p
- mmu-miR-200a-3p
- mmu-miR-20a-5p
- mmu-miR-218-5p
- mmu-miR-21a-5p
- mmu-miR-223-3p
- mmu-miR-24-3p
- mmu-miR-297a-5p
- mmu-miR-297b-3p
- mmu-miR-297b-5p
- mmu-miR-297c-5p
- mmu-miR-301b-3p
- mmu-miR-3065-5p
- mmu-miR-3069-3p
- mmu-miR-3095-3p
- mmu-miR-30e-5p
- mmu-miR-3112-5p
- mmu-miR-324-3p
- mmu-miR-329-3p
- mmu-miR-340-5p
- mmu-miR-344d-3p
- mmu-miR-344e-3p
- mmu-miR-3473d
- mmu-miR-34a-5p
- mmu-miR-34b-5p
- mmu-miR-362-3p
- mmu-miR-370-3p
- mmu-miR-376c-3p
- mmu-miR-377-3p
- mmu-miR-378a-3p
- mmu-miR-410-3p
- mmu-miR-425-5p
- mmu-miR-466a-3p
- mmu-miR-466a-5p
- mmu-miR-466b-3p
- mmu-miR-466c-3p
- mmu-miR-466d-3p
- mmu-miR-466d-5p
- mmu-miR-466e-3p
- mmu-miR-466e-5p
- mmu-miR-466f-3p
- mmu-miR-466i-3p
- mmu-miR-466i-5p
- mmu-miR-466k
- mmu-miR-466l-5p
- mmu-miR-466n-3p
- mmu-miR-466p-3p
- mmu-miR-466p-5p
- mmu-miR-467f
- mmu-miR-467g
- mmu-miR-5098
- mmu-miR-511-3p
- mmu-miR-541-5p
- mmu-miR-543-3p
- mmu-miR-668-3p
- mmu-miR-669d-5p
- mmu-miR-669m-3p
- mmu-miR-674-5p
- mmu-miR-703
- mmu-miR-7b-5p
- mmu-miR-9-5p
